Organism: Rattus norvegicus
Source: miEAA, GO Annotations indirect mature

microRNAs (2):
rno-miR-24-3p, rno-miR-350

microRNA set: myoblast differentiation involved in skeletal muscle regeneration (GO:0014835)
